# Sall1

Organism: Mus musculus
Source: miEAA, NPInter mature

microRNAs (28):
mmu-miR-6383, mmu-miR-16-1-3p, mmu-miR-15b-3p, mmu-miR-195a-5p, mmu-miR-212-3p, mmu-miR-322-3p, mmu-miR-20a-3p, mmu-miR-106b-3p, mmu-miR-17-3p, mmu-miR-338-3p, mmu-miR-20b-3p, mmu-miR-6342, mmu-miR-103-3p, mmu-miR-379-3p, mmu-miR-93-3p, mmu-miR-455-3p, mmu-miR-106a-5p, mmu-miR-132-3p, mmu-miR-194-5p, mmu-miR-15a-3p, mmu-miR-15b-5p, mmu-miR-6353, mmu-miR-497a-5p, mmu-miR-411-3p, mmu-miR-1907,
mmu-miR-6419, mmu-miR-195b, mmu-miR-107-3p
